Organism: Dictyostelium discoideum
Source: Gene Ontology annotations
Aspect: biological process
Evidence codes: IBA biological aspect of ancestor; IEA electronic annotation

Genes annotated directly (1):
- DDB_G0278481 (UPF0027 family protein): involved in, IEA; IBA

Genes annotated directly: involved in, IEA (4):
DDB_G0269666 DDB_G0273343 DDB_G0273777 DDB_G0282855

Genes annotated directly: involved in, IBA (4):
- clp1 (pre-mRNA cleavage complex subunit)
- DDB_G0275847 (hypothetical protein)
- DDB_G0286929 (hypothetical protein)
- DDB_G0293404 (hypothetical protein)

Further genes annotated to more specific terms (1):
- DDB_G0285335 (hypothetical protein)

GO term: tRNA splicing, via endonucleolytic cleavage and ligation
Splicing of tRNA substrates via recognition of the folded RNA structure that brings the 5' and 3' splice sites into proximity and cleavage of the RNA at both the 3' and 5' splice sites by an endonucleolytic mechanism, followed by ligation of the exons.
Identifier: GO:0006388
Parent terms: is a RNA splicing, via endonucleolytic cleavage and ligation; is a tRNA processing
Child terms with annotated genes: tRNA-type intron splice site recognition and cleavage (4)
